# negative regulation of SCF-dependent proteasomal ubiquitin-dependent catabolic process

Organism: Aspergillus nidulans FGSC A4
Source: Gene Ontology annotations
Aspect: biological process
Evidence codes: IBA biological aspect of ancestor

Any process that stops or decreases the rate, frequency or extent of SCF-dependent proteasomal ubiquitin-dependent protein catabolic process, the chemical reactions and pathways resulting in the breakdown of a protein or peptide by hydrolysis of its peptide bonds, initiated by the covalent attachment of ubiquitin, with ubiquitin-protein ligation catalyzed by an SCF (Skp1/Cul1/F-box protein) complex, and mediated by the proteasome.

Genes annotated directly (1):
- ANIA_10138 (dual specificity protein phosphatase family protein): involved in, IBA

Identifier: GO:0062026
Parent terms: is a negative regulation of proteasomal ubiquitin-dependent protein catabolic process; is a regulation of SCF-dependent proteasomal ubiquitin-dependent protein catabolic process
Regulates: negatively regulates SCF-dependent proteasomal ubiquitin-dependent protein catabolic process
